SG3_cpxR iModulon
Salmonella enterica Typhimurium LT2, iModulonDB, dataset core

Regulator: cpxR
Category: Uncharacterized
Overlap with the known regulon: precision 10%, recall 46%
Method: independent component analysis of an RNA expression compendium
Expression variance explained: 0.23%

Member genes:
- STM0581: putative regulatory protein [Transcription]
- ybiJ (STM0823): putative periplasmic protein [Function unknown]
- yccA (STM1085): putative TEGT family carrier [Function unknown]
- ycfS (STM1215): putative periplasmic protein [Cell wall/membrane/envelope biogenesis]
- STM1268: putative cytoplasmic protein
- spy (STM1308): periplasmic protein related to spheroblast formation [Cell motility]
- yncJ (STM1603): putative periplasmic protein [Function unknown]
- chaA (STM1771): CaCA family, sodium-calcium/proton antiporter [Inorganic ion transport and metabolism]
- htpX (STM1844): heat shock protein [Post-translational modification, protein turnover,and chaperones]
- yebE (STM1880): putative inner membrane protein [Function unknown]
- ygjT (STM3224): putative resistance protein [Inorganic ion transport and metabolism]
- ppiA (STM3472): peptidyl-prolyl cis-trans isomerase A [Cell wall/membrane/envelope biogenesis]
- cpxP (STM4060): periplasmic repressor of cpx regulon by interaction with CpxA [Cell motility]
